Organism: Homo sapiens
Source: miRecords validated targets

Validated targets (1):
- SLC45A3 (solute carrier family 45 member 3): PMID 18193184

microRNA: hsa-miR-126*
